# negative regulation of transporter activity (GO:0032410)

Organism: Homo sapiens
Source: miEAA, GO Annotations indirect mature

microRNAs (81):
hsa-miR-3192-5p, hsa-miR-153-3p, hsa-miR-15b-5p, hsa-miR-3120-3p, hsa-miR-6795-5p, hsa-miR-335-3p, hsa-miR-324-5p, hsa-miR-374c-3p, hsa-miR-6853-5p, hsa-miR-4511, hsa-miR-4731-5p, hsa-miR-514a-3p, hsa-miR-551b-5p, hsa-miR-873-5p, hsa-miR-8485, hsa-miR-590-3p, hsa-miR-511-3p, hsa-miR-34b-3p, hsa-miR-579-3p, hsa-miR-4719, hsa-miR-196a-5p, hsa-miR-5682, hsa-miR-5011-5p, hsa-miR-139-5p, hsa-miR-514b-3p,
hsa-miR-1286, hsa-miR-1268b, hsa-miR-3941, hsa-miR-491-3p, hsa-miR-223-5p, hsa-miR-1914-5p, hsa-miR-1237-5p, hsa-miR-329-3p, hsa-miR-4738-3p, hsa-miR-760, hsa-miR-7-5p, hsa-miR-362-3p, hsa-miR-4775, hsa-miR-221-3p, hsa-miR-603, hsa-miR-545-3p, hsa-miR-30a-5p, hsa-miR-192-5p, hsa-miR-23b-3p, hsa-miR-328-5p, hsa-miR-4799-5p, hsa-let-7a-5p, hsa-miR-574-5p, hsa-miR-4452, hsa-miR-34c-5p,
hsa-miR-6885-5p, hsa-miR-31-5p, hsa-miR-1268a, hsa-miR-190a-3p, hsa-miR-7109-5p, hsa-miR-1277-5p, hsa-miR-489-3p, hsa-miR-19b-3p, hsa-miR-6887-5p, hsa-miR-377-3p, hsa-miR-585-5p, hsa-miR-4789-3p, hsa-miR-4488, hsa-miR-615-3p, hsa-miR-378a-3p, hsa-miR-93-3p, hsa-miR-4496, hsa-miR-4697-5p, hsa-miR-3164, hsa-miR-1236-5p, hsa-miR-637, hsa-miR-6820-3p, hsa-miR-4263, hsa-miR-1305, hsa-miR-5580-3p,
hsa-miR-664b-3p, hsa-miR-6867-5p, hsa-miR-576-5p, hsa-miR-26a-5p, hsa-miR-607, hsa-miR-4722-5p
